Organism: Homo sapiens
Source: Enrichr library Rummagene transcription factors
Set type: gene sets mined from supplementary tables of open-access papers
Resource: https://rummagene.com/

Genes (117):
- SLC25A24 (solute carrier family 25 member 24)
- SYT6 (synaptotagmin 6)
- TSHB (thyroid stimulating hormone subunit beta)
- AP4B1 (adaptor related protein complex 4 subunit beta 1)
- CTCFL (CCCTC-binding factor like)
- DOK5 (docking protein 5)
- LGR4 (leucine rich repeat containing G protein-coupled receptor 4)
- RPS6KB1 (ribosomal protein S6 kinase B1)
- PFDN4 (prefoldin subunit 4)
- ATP8B4 (ATPase phospholipid transporting 8B4 (putative))
- RSBN1 (round spermatid basic protein 1)
- RTEL1 (regulator of telomere elongation helicase 1)
- TBX2 (T-box transcription factor 2)
- PARD6B (par-6 family cell polarity regulator beta)
- THAP12 (THAP domain containing 12)
- BCAS1 (brain enriched myelin associated protein 1)
- RAD51C (RAD51 paralog C)
- VMP1 (vacuole membrane protein 1)
- CA4 (carbonic anhydrase 4)
- BCAS2 (BCAS2 pre-mRNA processing factor)
- PMEPA1 (prostate transmembrane protein, androgen induced 1)
- USP32 (ubiquitin specific peptidase 32)
- NCOA3 (nuclear receptor coactivator 3)
- BMP7 (bone morphogenetic protein 7)
- KCND3 (potassium voltage-gated channel subfamily D member 3)
- ARRB1 (arrestin beta 1)
- NR5A2 (nuclear receptor subfamily 5 group A member 2)
- VAPB (VAMP associated protein B and C)
- PCK1 (phosphoenolpyruvate carboxykinase 1)
- DPY19L2 (dpy-19 like 2)
- TSPAN2 (tetraspanin 2)
- PPM1E (protein phosphatase, Mg2+/Mn2+ dependent 1E)
- DPY19L2P2 (DPY19L2 pseudogene 2)
- PPM1D (protein phosphatase, Mg2+/Mn2+ dependent 1D)
- TBX4 (T-box transcription factor 4)
- CDC27 (cell division cycle 27)
- PDE4DIP (phosphodiesterase 4D interacting protein)
- ANKRD11 (ankyrin repeat domain 11)
- USP6 (ubiquitin specific peptidase 6)
- SEC22B (SEC22 homolog B, vesicle trafficking protein)
- NHLH2 (nescient helix-loop-helix 2)
- NGF (nerve growth factor)
- KTN1 (kinectin 1)
- NOTCH2 (notch receptor 2)
- SPO11 (SPO11 initiator of meiotic double strand breaks)
- TIPE3 (TNF alpha induced protein 8 like 3)
- CYP19A1 (cytochrome P450 family 19 subfamily A member 1)
- TRIM37 (tripartite motif containing 37)
- RBM38 (RNA binding motif protein 38)
- DENND2C (DENN domain containing 2C)
- ARFGEF2 (ARF guanine nucleotide exchange factor 2)
- SKA2 (spindle and kinetochore associated complex subunit 2)
- NTNG1 (netrin G1)
- IRF8 (interferon regulatory factor 8)
- TTLL9 (tubulin tyrosine ligase like 9)
- CYP24A1 (cytochrome P450 family 24 subfamily A member 1)
- CASQ2 (calsequestrin 2)
- PHTF1 (putative homeodomain transcription factor 1)
- REG4 (regenerating family member 4)
- TEX2 (testis expressed 2)
- PREX1 (phosphatidylinositol-3,4,5-trisphosphate dependent Rac exchange factor 1)
- INTS2 (integrator complex subunit 2)
- PECAM1 (platelet and endothelial cell adhesion molecule 1)
- LEO1 (LEO1 component of Paf1/RNA polymerase II complex)
- PRMT6 (protein arginine methyltransferase 6)
- TEX14 (testis expressed 14, intercellular bridge forming factor)
- TUBD1 (tubulin delta 1)
- SIKE1 (suppressor of IKBKE 1)
- CSDE1 (cold shock domain containing E1)
- TRIM33 (tripartite motif containing 33)
- CD55 (CD55 molecule (Cromer blood group))
- SP1 (Sp1 transcription factor)
- EYA2 (EYA transcriptional coactivator and phosphatase 2)
- DPY19L2P1 (DPY19L2 pseudogene 1)
- RIPOR3 (RIPOR family member 3)
- HIPK1 (homeodomain interacting protein kinase 1)
- RAB22A (RAB22A, member RAS oncogene family)
- VAV3 (vav guanine nucleotide exchange factor 3)
- FAM227B (family with sequence similarity 227 member B)
- CEP350 (centrosomal protein 350)
- SULF2 (sulfatase 2)
- HM13 (histocompatibility minor 13)
- FCF1 (FCF1 rRNA-processing protein)
- PTPN22 (protein tyrosine phosphatase non-receptor type 22)
- RAE1 (ribonucleic acid export 1)
- SLC22A15 (solute carrier family 22 member 15)
- HEATR6 (HEAT repeat containing 6)
- NLE1 (notchless homolog 1)
- AREL1 (apoptosis resistant E3 ubiquitin protein ligase 1)
- FOXA1 (forkhead box A1)
- ZNF217 (zinc finger protein 217)
- VAC14 (VAC14 component of PIKFYVE complex)
- DCLRE1B (DNA cross-link repair 1B)
- VANGL1 (VANGL planar cell polarity protein 1)
- ATP1A1 (ATPase Na+/K+ transporting subunit alpha 1)
- CENPN (centromere protein N)
- CHCT1 (CHD1 helical C-terminal domain containing 1)
- BCL2L10 (BCL2 like 10)
- NRAS (NRAS proto-oncogene, GTPase)
- NPEPL1 (aminopeptidase like 1)
- OLFML3 (olfactomedin like 3)
- HYDIN (HYDIN axonemal central pair apparatus protein)
- ZMYND8 (zinc finger MYND-type containing 8)
- MYLK2 (myosin light chain kinase 2)
- MED13 (mediator complex subunit 13)
- BRIP1 (BRCA1 interacting DNA helicase 1)
- AP4E1 (adaptor related protein complex 4 subunit epsilon 1)
- ZBP1 (Z-DNA binding protein 1)
- MC3R (melanocortin 3 receptor)
- LRCH1 (leucine rich repeats and calponin homology domain containing 1)
- MBTPS1 (membrane bound transcription factor peptidase, site 1)
- AMPD1 (adenosine monophosphate deaminase 1)
- APPBP2 (amyloid beta precursor protein binding protein 2)
- STX16 (syntaxin 16)
- SYCP1 (synaptonemal complex protein 1)
- NAV2 (neuron navigator 2)
- BCAS3 (BCAS3 microtubule associated cell migration factor)

Gene set: PMC3500769-srep00875-s3.xls-XBP1-Time 1 XBP1
Study: PMC3500769
